Organism: Mus musculus
Source: miEAA, NPInter mature

microRNAs (5):
mmu-miR-1191a, mmu-miR-125a-3p, mmu-miR-125b-2-3p, mmu-miR-129-2-3p, mmu-miR-154-3p

microRNA set: Emp1
